Organism: Sus scrofa
Source: Gene Ontology annotations
Aspect: cellular component
Evidence codes: IBA biological aspect of ancestor; IEA electronic annotation

Genes annotated directly (3):
- BCAN (brevican): is active in, IBA | located in, IEA
- HAPLN4 (hyaluronan and proteoglycan link protein 4): is active in, IBA | located in, IEA
- TNR (tenascin R): located in, IEA

Genes annotated directly: is active in, IBA (5):
- ACAN (aggrecan)
- HAPLN1 (hyaluronan and proteoglycan link protein 1)
- HAPLN2 (hyaluronan and proteoglycan link protein 2)
- HAPLN3 (hyaluronan and proteoglycan link protein 3)
- NCAN (neurocan)

GO term: perineuronal net
A dense extracellular matrix (ECM) that forms around many neuronal cell bodies and dendrites late in development and is responsible for synaptic stabilization in the adult brain.
Identifier: GO:0072534
Synonyms: PNN
Parent terms: is a perisynaptic extracellular matrix
